# regulation of mitotic DNA damage checkpoint

Organism: Saccharomyces cerevisiae S288C
Source: Gene Ontology annotations
Aspect: biological process
Evidence codes: IEA electronic annotation; IMP mutant phenotype

Any process that modulates the frequency, rate or extent of mitotic DNA damage checkpoint.

Genes annotated directly (2):
- PTC2 (type 2C protein phosphatase PTC2): involved in, IMP PMID:12667463; IEA
- PTC3 (type 2C protein phosphatase PTC3): involved in, IMP PMID:12667463; IEA

Further genes annotated to more specific terms (6):
- ASA1 (Asa1p)
- CDC28 (cyclin-dependent serine/threonine-protein kinase CDC28)
- FMP45 (Fmp45p)
- PPH3 (phosphoprotein phosphatase PP4 catalytic subunit PPH3)
- PSY2 (Psy2p)
- PSY4 (Psy4p)

Identifier: GO:1904289
Parent terms: is a regulation of mitotic cell cycle; is a regulation of DNA damage checkpoint
Regulates: regulates mitotic DNA damage checkpoint signaling
Child terms with annotated genes: negative regulation of mitotic DNA damage checkpoint (4); positive regulation of mitotic DNA damage checkpoint (2)
